# myositis ossificans

Organism: Drosophila melanogaster
Source: Alliance of Genome Resources disease annotations
Evidence codes: IEA electronic annotation

A myositis that is accompanied by ossification of muscle tissue or bony deposits in the muscles.

Associated genes (1):
- dpp (decapentaplegic): marker via orthology, IEA based on BMP4 (Hsa)

Identifier: DOID:668
Synonyms: myisitis ossificans; ossification - muscle
Parent terms: is a myositis
